# positive regulation of chemokine (C-X-C motif) ligand 1 production (GO:2000340)

Organism: Homo sapiens
Source: miEAA, GO Annotations indirect mature

microRNAs (81):
hsa-miR-6720-5p, hsa-miR-4755-3p, hsa-miR-939-3p, hsa-miR-4701-5p, hsa-miR-6890-3p, hsa-miR-4426, hsa-miR-4325, hsa-miR-25-3p, hsa-miR-8086, hsa-miR-588, hsa-miR-661, hsa-miR-2114-3p, hsa-miR-6790-3p, hsa-miR-6860, hsa-miR-6764-5p, hsa-miR-135a-5p, hsa-miR-4647, hsa-miR-4726-3p, hsa-miR-155-3p, hsa-miR-4680-5p, hsa-miR-6829-3p, hsa-miR-6836-3p, hsa-miR-6807-5p, hsa-miR-7703, hsa-miR-484,
hsa-miR-3155b, hsa-miR-4435, hsa-miR-612, hsa-miR-3157-5p, hsa-miR-1228-3p, hsa-miR-6849-3p, hsa-miR-145-5p, hsa-miR-6821-3p, hsa-miR-6840-3p, hsa-miR-1915-3p, hsa-miR-3187-5p, hsa-miR-367-3p, hsa-miR-335-5p, hsa-miR-4279, hsa-miR-766-3p, hsa-miR-7854-3p, hsa-miR-548s, hsa-miR-5001-3p, hsa-miR-1285-3p, hsa-miR-640, hsa-miR-16-1-3p, hsa-miR-135b-5p, hsa-miR-4772-3p, hsa-miR-5586-3p, hsa-miR-1304-3p,
hsa-miR-498-5p, hsa-miR-6512-3p, hsa-miR-764, hsa-miR-3978, hsa-miR-6736-3p, hsa-miR-363-3p, hsa-miR-196a-3p, hsa-miR-32-5p, hsa-miR-6791-3p, hsa-miR-3155a, hsa-miR-6823-3p, hsa-miR-6787-3p, hsa-miR-5571-5p, hsa-miR-7160-5p, hsa-miR-125a-3p, hsa-miR-3934-5p, hsa-miR-203b-3p, hsa-miR-92a-3p, hsa-miR-7162-3p, hsa-miR-4635, hsa-miR-375-3p, hsa-miR-4662b, hsa-miR-3187-3p, hsa-miR-6778-3p, hsa-miR-6134,
hsa-miR-508-5p, hsa-miR-92b-3p, hsa-miR-378a-5p, hsa-miR-7158-3p, hsa-miR-5189-5p, hsa-miR-10b-3p
